Organism: Caenorhabditis elegans
Source: Alliance of Genome Resources curated wild-type expression

Genes expressed here (93):
- aho-3 (Alpha/beta hydrolase domain-containing protein aho-3): (Nematoda Life Stage, in situ reporter) PMID:22512337
- alr-1 (Homeobox ARX homolog alr-1): (L4 larva Ce, in situ reporter) PMID:32814896
- arcp-1 (ANK_REP_REGION domain-containing protein): (Nematoda Life Stage, in situ reporter) PMID:31757604
- arrd-4 (Arrestin C-terminal-like domain-containing protein): (Nematoda Life Stage, in situ reporter) PMID:33378642
- bra-1 (MYND-type domain-containing protein): (Nematoda Life Stage, in situ reporter) PMID:11353865
- cank-26 (Cilia- and flagella-associated protein 157): (Nematoda Life Stage, in situ reporter) PMID:15693946
- ceh-100 (Homeobox domain-containing protein): (L4 larva Ce, expression assay) PMID:32814896
- ceh-14 (LIM/homeobox protein ceh-14): (Nematoda Life Stage, immunohistochemistry) PMID:10774727; (Nematoda Life Stage, in situ reporter) PMID:23608457; 1 more
- ceh-21 (Homeobox protein ceh-21): (L4 larva Ce, in situ reporter) PMID:32814896
- ceh-23 (Homeobox protein ceh-23): (L4 larva Ce, expression assay) PMID:32814896
- ceh-30 (Homeobox protein ceh-30): (L4 larva Ce, in situ reporter) PMID:32814896
- ceh-38 (Homeobox protein ceh-38;One cut domain family member): (L4 larva Ce, in situ reporter) PMID:32814896
- ceh-39 (Homeobox protein ceh-39): (L4 larva Ce, in situ reporter) PMID:32814896
- ceh-41 (Homeobox domain-containing protein): (L4 larva Ce, in situ reporter) PMID:32814896
- ceh-44 (Homeobox protein cut-like ceh-44): (L4 larva Ce, expression assay) PMID:32814896
- ceh-48 (One cut domain family member): (L4 larva Ce, in situ reporter) PMID:32814896
- ceh-54 (Homeobox domain-containing protein): (L4 larva Ce, in situ reporter) PMID:32814896
- ceh-58 (Homeobox domain-containing protein): (L4 larva Ce, expression assay) PMID:32814896
- ceh-74 (Homeobox domain-containing protein): (L4 larva Ce, in situ reporter) PMID:32814896
- ceh-79 (Homeobox domain-containing protein): (L4 larva Ce, in situ reporter) PMID:32814896
- ceh-82 (Homeobox domain-containing protein): (L4 larva Ce, in situ reporter) PMID:32814896
- ceh-88 (Homeobox domain-containing protein): (L4 larva Ce, in situ reporter) PMID:32814896
- ceh-89 (Homeodomain-only protein): (L4 larva Ce, expression assay) PMID:32814896
- che-7 (Innexin): (Nematoda Life Stage, in situ reporter) PMID:31917862
- cng-3 (Cyclic nucleotide-binding domain-containing protein): (Nematoda Life Stage, in situ reporter) PMID:15530424; (Nematoda Life Stage, in situ reporter) PMID:23886944; 1 more
- crh-1 (CREB homolog crh-1): (Nematoda Life Stage, in situ reporter) PMID:27720609
- dac-1 (Dachshund homolog dac-1): (Nematoda Life Stage, in situ reporter) PMID:15620651
- daf-25 (Dauer abnormal formation protein 25): (Nematoda Life Stage, in situ reporter) PMID:21124868
- dbl-1 (Protein dbl-1): (Nematoda Life Stage, in situ reporter) PMID:10021351
- ddn-1 (Protein containing ALS2cr12 (ALS2CR12) signature): (Nematoda Life Stage, in situ reporter) PMID:29301909
- dgk-3 (putative diacylglycerol kinase 3): (Nematoda Life Stage, in situ reporter) PMID:15620651
- dkf-2 (Serine/threonine-protein kinase dkf-2): (Nematoda Life Stage, in situ reporter) PMID:19671928
- dmd-9 (DM domain-containing protein): (L4 larva Ce, expression assay) PMID:36454093
- dpy-14 (Nematode cuticle collagen N-terminal domain-containing protein): (Nematoda Life Stage, in situ reporter) PMID:16496175
- dsc-1 (Homeobox protein dsc-1): (L4 larva Ce, in situ reporter) PMID:32814896
- dyf-11 (TRAF3-interacting protein 1): (Nematoda Life Stage, in situ reporter) PMID:15693946
- eat-4 (Major facilitator superfamily (MFS) profile domain-containing protein;putative vesicular glutamate transporter eat-4): (Nematoda Life Stage, in situ reporter) PMID:24243022; (Nematoda Life Stage, in situ reporter) PMID:21304490; 1 more
- egl-2 (Potassium voltage-gated channel protein eag): (Nematoda Life Stage, in situ reporter) PMID:10559392
- flp-6 (QQDSEVEREMM): (Nematoda Life Stage, in situ reporter) PMID:15236235; (Nematoda Life Stage, in situ reporter) PMID:33378642
- gcy-18 (Receptor-type guanylate cyclase gcy-18): (Nematoda Life Stage, in situ reporter) PMID:16415369; (Nematoda Life Stage, in situ reporter) PMID:16547101; 1 more
- gcy-21 (Receptor-type guanylate cyclase gcy-21): (Nematoda Life Stage, in situ reporter) PMID:33378642
- gcy-23 (Receptor-type guanylate cyclase gcy-23): (Nematoda Life Stage, in situ reporter) PMID:16547101; (Nematoda Life Stage, in situ reporter) PMID:16415369
- gcy-29 (Receptor-type guanylate cyclase gcy-29): (Nematoda Life Stage, in situ reporter) PMID:16547101
- gcy-8 (Receptor-type guanylate cyclase gcy-8): (Nematoda Life Stage, in situ reporter) PMID:16415369; (Nematoda Life Stage, in situ reporter) PMID:15620651; 3 more
- gpc-1 (Guanine nucleotide-binding protein subunit gamma): (Nematoda Life Stage, in situ reporter) PMID:11867526; (Nematoda Life Stage, in situ reporter) PMID:33378642
- ins-39 (INSulin related): (Nematoda Life Stage, expression assay) PMID:38769103
- inx-19 (Innexin-19): (Nematoda Life Stage, in situ reporter) PMID:17512411; (Nematoda Life Stage, in situ reporter) PMID:23093425; 1 more
- kin-29 (Serine/threonine-protein kinase kin-29): (Nematoda Life Stage, in situ reporter) PMID:15840165; (Nematoda Life Stage, in situ reporter) PMID:11832225
- lim-7 (LIM/homeobox protein lim-7): (L4 larva Ce, in situ reporter) PMID:32814896
- lin-4 (ncRNA): (Nematoda Life Stage, in situ reporter) PMID:22692424
- mapk-15 (Mitogen-activated protein kinase 15): (Nematoda Life Stage, in situ reporter) PMID:28745435; (Nematoda Life Stage, in situ reporter) PMID:29301909
- mir-791 (miscRNA): (embryo Ce, in situ reporter) PMID:27688400; (adult Ce, in situ reporter) PMID:27688400; 1 more
- msi-1 (RNA-binding protein Musashi homolog 1): (Nematoda Life Stage, in situ reporter) PMID:24630719
- ncs-1 (Neuronal calcium sensor 1): (Nematoda Life Stage, in situ reporter) PMID:28143932; (Nematoda Life Stage, in situ reporter) PMID:11343658
- nhr-36 (Nuclear hormone receptor E75): (Nematoda Life Stage, in situ reporter) PMID:15620651
- nhr-38 (Nuclear receptor domain-containing protein): (Nematoda Life Stage, in situ reporter) PMID:15620651; (Nematoda Life Stage, in situ reporter) PMID:10545240
- nlp-21 (Neuropeptide-Like Protein): (Nematoda Life Stage, in situ reporter) PMID:11717458
- nlp-7 (Neuropeptide-like protein 7): (Nematoda Life Stage, in situ reporter) PMID:11717458
- nmur-1 (G-protein coupled receptors family 1 profile domain-containing protein): (Nematoda Life Stage, in situ reporter) PMID:32350283
- nphp-1 (Nephrocystin-1-like protein): (Nematoda Life Stage, in situ reporter) PMID:15693946
- nsy-7 (Transcription factor nsy-7): (L4 larva Ce, in situ reporter) PMID:32814896
- ntc-1 (Nematocin): (Nematoda Life Stage, in situ reporter) PMID:23112335; (Nematoda Life Stage, in situ reporter) PMID:23112336
- ocr-2 (Ion transport domain-containing protein): (Nematoda Life Stage, in situ reporter) PMID:33378642
- oig-8 (Ig-like domain-containing protein): (Nematoda Life Stage, in situ reporter) PMID:28578929
- osm-6 (Intraflagellar transport protein 52 C-terminal domain-containing protein): (Nematoda Life Stage, in situ reporter) PMID:9475731
- osm-9 (Ion transport domain-containing protein): (Nematoda Life Stage, in situ reporter) PMID:33378642
- pde-1 (Phosphodiesterase;putative 3',5'-cyclic phosphodiesterase pde-1): (Nematoda Life Stage, in situ reporter) PMID:27062922
- pde-2 (putative 3',5'-cyclic phosphodiesterase pde-2): (Nematoda Life Stage, in situ reporter) PMID:24081984
- pde-5 (putative 3',5'-cyclic phosphodiesterase pde-5): (Nematoda Life Stage, in situ reporter) PMID:24081984
- pkc-1 (Protein kinase C;Protein kinase C-like 1B): (Nematoda Life Stage, in situ reporter) PMID:15920475
- pkc-2 (Protein kinase C;Protein kinase C-like 2): (Nematoda Life Stage, in situ reporter) PMID:28716951
- plc-1 (1-phosphatidylinositol 4,5-bisphosphate phosphodiesterase epsilon-1;Phosphoinositide phospholipase C): (Nematoda Life Stage, in situ reporter) PMID:23887678
- pnc-1 (nicotinamidase): (Nematoda Life Stage, in situ reporter) PMID:24753121
- rdl-1 (Rentinal Degeneration 3-Like): (Nematoda Life Stage, in situ reporter) PMID:29282322
- shn-1 (Protein shank): (Nematoda Life Stage, in situ reporter) PMID:15620651
- slo-2 (RCK N-terminal domain-containing protein): (Nematoda Life Stage, in situ reporter) PMID:30272003
- spin-3 (Major facilitator superfamily (MFS) profile domain-containing protein): (Nematoda Life Stage, in situ reporter) PMID:28108553
- srab-4 (Serpentine Receptor, class AB (Class A-like)): (Nematoda Life Stage, in situ reporter) PMID:15618405
- srg-25 (Serpentine receptor class gamma): (Nematoda Life Stage, in situ reporter) PMID:29293491
- srtx-1 (G-protein coupled receptors family 1 profile domain-containing protein): (Nematoda Life Stage, in situ reporter) PMID:15620651
- srv-32 (G-protein coupled receptors family 1 profile domain-containing protein): (Nematoda Life Stage, in situ reporter) PMID:29293491
- tax-2 (Cyclic nucleotide-binding domain-containing protein): (Nematoda Life Stage, in situ reporter) PMID:33378642; (Nematoda Life Stage, in situ reporter) PMID:8893026
- tax-4 (Cyclic nucleotide-gated channel): (Nematoda Life Stage, in situ reporter) PMID:8893027
- tax-6 (Serine/threonine-protein phosphatase 2B catalytic subunit): (Nematoda Life Stage, in situ reporter) PMID:11879652
- tba-9 (Tubulin alpha chain): (Nematoda Life Stage, in situ reporter) PMID:20421600
- tbb-4 (Tubulin beta-4 chain): (Nematoda Life Stage, in situ reporter) PMID:20421600
- ttx-1 (Homeobox protein ttx-1): (Nematoda Life Stage, in situ reporter) PMID:15620651; (Nematoda Life Stage, in situ reporter) PMID:11580895; 1 more
- ttx-7 (Inositol monophosphatase ttx-7): (Nematoda Life Stage, in situ reporter) PMID:17158747
- ugt-50 (Putative UDP-glucuronosyltransferase ugt-50;UDP-glucuronosyltransferase;glucuronosyltransferase): (Nematoda Life Stage, in situ reporter) PMID:15693946
- Y55D5A.1 (Mediator complex subunit 8): (Nematoda Life Stage, in situ reporter) PMID:15693946
- zfh-2 (Zinc Finger and Homeobox;Zinc finger homeobox protein 4;Zinc finger protein): (L4 larva Ce, expression assay) PMID:32814896
- zig-5 (Zwei Ig domain protein zig-5): (Nematoda Life Stage, in situ reporter) PMID:15620651; (Nematoda Life Stage, in situ reporter) PMID:11809975
- zyg-8 (Serine/threonine-protein kinase zyg-8): (Nematoda Life Stage, in situ reporter) PMID:35675262

Structure: AFDL
Amphid finger cell, neuron associated with amphid sheath
Identifier: WBbt:0003993
Parent terms: is a lateral ganglion left neuron; is a AFD; is a head neuron; is a embryonic cell; part of amphid left sensillum
